# Microvascular Disease

Organism: Homo sapiens
Source: miEAA, HMDD precursor

microRNAs (2):
- hsa-mir-145
- hsa-mir-503
